Renal coloboma syndrome
Homo sapiens, Orphanet rare diseases and associated genes

A genetic condition characterized by optic nerve dysplasia and renal hypodysplasia.

Identifier: ORPHA:1475
Parent terms: is a Rare disorder with optic disc malformation; is a Syndromic renal or urinary tract malformation

Associated genes (1):
- PAX2 (paired box 2): disease-causing germline mutation(s), PMID:22213154 PMID:20301624
